Transcription factor: LCOR (ligand dependent nuclear receptor corepressor)
Species: Homo sapiens
Database: ChEA3 tissue library, muscle
Content: genes co-expressed with the factor in samples of this tissue

Co-expressed genes (300):
GPATCH2L, BAZ2B, BRWD1, MDM4, ATAD2B, INO80D, HELZ, NHLRC2, RALGAPA1, ZBTB37, MGA, LRIG2, POU2F1, MED13, UBN2, TET2, HYCC2, PIAS2, LNPEP, RP11-1023L17.1, ZNF652, AKAP9, MYO9A, SETD2, TNRC6B,
BIRC6, ATF7IP, N4BP2L2, KANSL1L, BPTF, HMBOX1, BRD10, NAA25, WDR7, ASH1L, KMT2C, MED13L, ALMS1, USP34, ARID2, ZNF407, ARIH1, ZNF264, ZNF814, NCOR1, PHC3, ZBTB20, ZNF782, PHIP, CHD9,
EPC1, PPP6R3, CEP350, ZNF808, ZNF780B, RICTOR, FAM135A, TTBK2, ZNF292, DMD, LONP2, TAS2R30, ZC3H6, GAPVD1, VPS13C, CPLANE1, ZNF644, TULP4, ELF2, BLTP1, SLC60A2, VPS13A, DICER1, MTPAP, HOOK3,
SCAF8, ZNF573, FANCC, DMXL1, ZNF44, PCM1, BRAF, AGO3, RC3H1, MBD5, MAPKAPK5, RTTN, ANKRD36, HIPK3, KAT6A, LRCH3, LCORL, TUT4, ZNF776, DOP1A, ZNF638, ICE2, MKLN1, ZNF721, SPG11,
USF3, DYRK1A, RIF1, SUZ12P1, BCLAF3, ELK4, ZNF91, ZNF460, WDR33, RBM15, ZNF552, HERC1, SCAF11, TCP11L2, ATG2B, PPP1R9A, RBM12B, ERCC6L2, ANKRD17, ARHGAP5, ROCK2, ZNF507, PCF11, PLEKHM3, SMAD4,
RRP8, MDN1, BDP1, ZDBF2, RP11-9J18.1, TOGARAM1, NR2C2, ANKAR, ZNF236, GAN, ZFX, HECTD4, CLASP1, ARFGEF1, CEP192, ADAM20, APC, ARID1B, ZNF543, KANSL1, RP11-454F8.2, CEP85L, GDAP2, SHPRH, GPR18,
BMPR1A, MLANA, RAB11FIP1P1, ZNF546, ZNF587B, CENPC, MTR, ANKRD12, ARHGEF12, VPS13D, PKD2L2, RP11-274B21.1, PCNX1, RAPGEF6, TAF1, ATXN7, ERBIN, NOL9, SUGT1, ZNF280D, LRRTM3, ARK2N, LRP6, RP11-33B1.1, PEX1,
GREB1L, MLH3, RNF169, CDKAL1, RFX3, PTPN4, SYNE1, NIPBL, SENP6, FBXL20, USP37, PPARGC1B, CRYBG3, PCDHGA8, HDAC9, PCDHGB8P, ANKRD36B, RALGAPA1P1, ANKRD36C, IKZF2, UBR5, NF1, SNX27, KLHL24, PTPRQ,
ZNF33A, RSBN1L, ZNF417, GIGYF2, USP31, ZBED6, RANBP2, VPS8, MAP3K2, ZBTB25, SPATA31G1, TMEM33, KMT2A, USP15, KCNRG, FRYL, MPV17L, SIDT1, AP3B2, ZNF791, BMS1P1, AC092881.1, MPHOSPH9, TTN, PTBP2,
SNX13, FANCM, ASXL2, MRPL42, LRBA, CAMSAP2, ZNF587, SCAI, ZNF250, MRTFB, MARCHF6, WDFY3, CRLF3, SP4, VCPIP1, DNHD1, CCDC66, ZNF606, ZNF548, ATRX, DPH6, ZNF510, HIPK1, RP11-15J10.8, NAIP,
RP11-18B3.2, SMAD2, AC096949.1, ZNF233, CARF, ZNF141, TSPYL6, ZNF529, ZNF283, USP24, CHD2, DYRK2, CLOCK, TPRXL, CACUL1, RP11-176H8.1, UBE3A, NSD1, NCOA2, CHD7, UHRF2P1, CEP97, NFIA, PRH2, DENND11,
MGAT4A, PIKFYVE, ZNF398, NBEA, YTHDC2, TDRD3, TAOK1, LINS1, TMEM14EP, ZNF235, XPNPEP3, PRSS48, SMG1P1, NBEAL1, SPPL2A, SSBP2, ZNF440, UBR2, USP47, SMG1P5, TTC21B, ZNF121, AKAP6, PHF3, XRN1
